Organism: Gallus gallus
Source: Gene Ontology annotations
Aspect: biological process
Evidence codes: IEA electronic annotation

Genes annotated directly: involved in, IEA (7):
AP3D1 CHMP7 NUP160 SLC30A2 SLC30A6 VTI1A XPOT

Further genes annotated to more specific terms (5):
ARC GJA3 GJA8 GJB2 GJB6

GO term: intercellular transport
The movement of substances between cells.
Identifier: GO:0010496
Parent terms: is a transport
Child terms with annotated genes: vesicle-mediated intercellular transport (1); gap junction-mediated intercellular transport (4)
